Abt Entry (id:33)
Homo sapiens, Enrichr library HuBMAP ASCT plus B augmented w RNAseq Coexpression

Set type: marker genes of a cell type
Resource: https://hubmapconsortium.github.io/ccf-asct-reporter/

Genes (108):
ACAP1 AIF1 ALOX5AP ANKRD44 AOAH APBB1IP ARHGAP15 ARHGAP25 ARHGAP30 ARHGAP9 BIN2 CCR9 CD2 CD244 CD247 CD28 CD300A CD3D CD3E CD40LG CD48 CD5 CD52 CD53 CD6
CD69 CEACAM21 CHI3L2 CORO1A CYTH4 CYTIP DOCK2 DOK2 EVI2A EVI2B FGR GIMAP1 GIMAP4 GIMAP5 GIMAP6 GIMAP7 GIMAP8 GMFG GNLY GPR174 GPR65 GRAP2 GVINP1 GZMA GZMK
HCLS1 ICOS IKZF1 IL10RA IL16 IL2RG ITGAL ITM2A JAML KCNA3 LAPTM5 LCP2 LSP1 LTB MYO1G NCKAP1L NKG7 NLRC3 P2RY10 P2RY8 PARVG PIK3R5 PLEK PRF1 PSTPIP1
PTPRC PTPRCAP PYHIN1 RASAL3 RCSD1 RPS4Y1 SAMSN1 SASH3 SATB1 SELL SELPLG SH2D1A SIRPG SIT1 SLA SLAMF1 SLAMF6 SNX20 TAGAP TBC1D10C TBX21 THEMIS TIPE2 TNFSF8 TOX2
TRAC TRAF3IP3 TRAT1 TRBC1 TRBC2 UBASH3A ZAP70 ZNF831
